Langerhans cell, Anogenital tract
Homo sapiens, CellMarker 2.0

Cell Ontology: CL:0000453
Papers: Human Dendritic Cell Subsets, Ontogeny, and Impact on HIV Infection. Frontiers in immunology 2019 (PMID 31156637)
Tissue: Anogenital tract
Condition: normal

Marker genes (6):
- CD1A (CD1a molecule): review (PMID 31156637)
- CD1C (CD1c molecule): review (PMID 31156637)
- CD207 (CD207 molecule): review (PMID 31156637)
- E-Cadherin: review (PMID 31156637)
- EPCAM (epithelial cell adhesion molecule): review (PMID 31156637)
- HLA-DR: review (PMID 31156637)
